Organism: Homo sapiens
Source: Enrichr library DepMap CRISPR GeneDependency CellLines 2023
Set type: genes whose CRISPR knockout reduces the fitness of a cancer cell line
Resource: https://depmap.org/

Genes (563):
AARS2, ADAM11, ADAT3, ADIPOR2, ADSS2, AHCYL1, AHCYL2, AIP, AK2, ALG12, ALG9, AP3B1, ARF1, ARHGAP1, ARHGAP11A, ARHGAP30, ARHGAP45, ARID2, ARID3B, ARL6IP6, ARL8B, ARMCX6, ARPC1A, ASPM, ATIC,
ATP1B3, ATP2C1, ATP5ME, ATP5PO, ATP6V0E1, ATP8B2, ATRX, ATXN7L3, B3GNT2, BAMBI, BAP1, BARD1, BCAP31, BICDL2, BICRA, BLTP2, BMI1, BRAP, BRCA2, BRD2, BRD7, BRD9, BRMS1, BTAF1, C17orf58,
C18ORF21, C1D, CA5A, CAB39, CAD, CAND1, CASC3, CBFB, CCDC144A, CCDC22, CCDC47, CCDC88B, CCDC93, CCM2, CCNC, CCND2, CD276, CDC42SE1, CDC50A, CDK10, CDK5RAP2, CDK5RAP3, CDK6, CDYL, CENPP,
CEP43, CEP55, CEPT1, CHD7, CHKA, CHTF8, CIT, CITED2, CKS2, CLDN6, CMIP, CNEP1R1, COA5, COA7, COASY, COG4, COIL, COMMD3, COX5B, COX6B1, COX6C, CPAMD8, CPD, CPOX, CR1L,
CREBBP, CRYGD, CSDE1, CSH2, CTBP1, CTC1, CTDNEP1, CUL2, CXADR, CXCL2, CXXC1, CYC1, CYP2A13, DAXX, DDA1, DDX1, DDX19A, DDX39A, DHODH, DICER1, DIDO1, DIS3L, DLST, DNAJB6, DNAJC7,
DNLZ, DOLK, DOT1L, DPH1, DPH2, DPH5, DPM1, DPM3, DPY30, DRAP1, DROSHA, DSCC1, DUXA, EBI3, EEF1A1, EEFSEC, EFR3A, EIF1AY, EIF3K, EIF3L, EIF4E2, EIF5AL1, EIPR1, ELF2, ELOF1,
EMC1, EMC2, EMC4, EMC6, ENO1, ENSA, EP300, EPC1, EPOP, ETNK1, FAAP100, FAF2, FAM168A, FAM50A, FBLIM1, FCGR1A, FGFR3, FKBP1A, FLCN, FLII, FLVCR1, FNIP1, FOXK1, FOXO3, FPGS,
FRS2, FSCN2, FURIN, GADD45B, GAGE12H, GART, GATAD2A, GATAD2B, GBA1, GCLC, GFI1, GFM1, GGT1, GLIS2, GLMN, GLS, GOLGA6B, GOLGA8R, GPI, GPR132, H1-2, H2AC21, H2AC7, H2AC8, H2BC3,
HADHA, HAPLN2, HAX1, HCFC1R1, HEATR3, HEXIM1, HID1, HJV, HK2, HMGN1, HNF1B, HNRNPA1L2, HNRNPA2B1, HNRNPD, HSF1, HSP90AA1, HTT, HUS1, IFRD2, IKBKG, IKZF1, IMMT, INS, INTS4, IPPK,
IRF2, IRF4, IRS1, JUNB, KAT2A, KCNJ9, KCTD5, KDM5C, KDM8, KDSR, KIF14, KIF18B, KLF16, KLHL11, KNTC1, KPNA2, KRAS, KRT8, KRTAP10-9, KRTAP21-1, KRTAP4-8, KRTAP5-1, KRTAP5-3, KRTCAP2, LACTB,
LAMTOR1, LAMTOR4, LCE1B, LCE1F, LCE2C, LCE3A, LCE3C, LEMD3, LLPH, LRP8, LRRC37A2, LRRC37A3, LSM12, LSM14A, LUC7L2, LYSET, LYSMD1, MAFB, MANF, MAP1LC3B, MAP3K4, MAPK14, MAPK6, MAPKAPK5, MARCHF5,
MATR3, MBNL1, MEAF6, MED10, MED13, MED13L, MED15, MED16, MED19, MED23, MED24, MED7, MEN1, METTL1, MIB1, MIMS1, MIOS, MLLT3, MMGT1, MPDU1, MRE11, MRPL12, MRPL50, MRPS2, MRPS25,
MRPS26, MRPS27, MRPS28, MRPS31, MRPS35, MRPS7, MT2A, MTHFD1, MTMR4, MUC20, MZT2A, NAA30, NAA35, NAMPT, NASP, NFATC2IP, NFE2L3, NMNAT1, NPEPPS, NPM1, NSMCE2, NUDT16L1, NUP58, OAZ1, ODR4,
OR2M7, OR2T2, OR7G2, OR7G3, OR8A1, ORC3, PBRM1, PC, PCGF1, PDCD10, PDCD2L, PDCD6, PDCD6IP, PDS5A, PDZK1, PFAS, PGLS, PHF12, PHF23, PIAS1, PIGH, PIK3CA, PIM2, PITRM1, PLAGL2,
PLEKHN1, PMM2, PNKP, POC1A, POGZ, POLE3, POLE4, POT1, POU2AF1, POU2F1, PPCDC, PPCS, PPP6R3, PRAMEF18, PRAMEF20, PRDM1, PRDM10, PRDX2, PRKAR1A, PRKRIP1, PRPF39, PRUNE1, PSME3, PSTK, PTMS,
PTTG1, RAB10, RAB14, RAB1A, RAB6A, RAB7A, RAC3, RANBP3, RBSN, RELA, RFK, RFX5, RGP1, RHBDF1, RHOT1, RHPN1, RING1, RMI2, RNASEK, RNF11, RPIA, RPL13A, RPL15, RPL21, RPL23A,
RPL35A, RPL36A, RPL41, RPL6, RPL7L1, RPP25L, RPS10, RPS2, RPSA, RRAGA, RRN3, RSAD1, RSRC2, RTTN, RUNX1, RUNX2, SAP130, SCRT1, SCYL1, SDHA, SDHAF2, SDHB, SEPHS2, SEPSECS, SETD1B,
SETDB1, SH3BP5L, SINHCAF, SKIC2, SLC20A1, SLC25A1, SLC25A10, SLC25A22, SLC25A38, SLC25A42, SLC25A5, SLC29A2, SLC2A1, SLC38A2, SLC38A5, SLC3A2, SLC4A5, SLC5A3, SLC6A8, SLTM, SMAD7, SMARCD1, SMARCD2, SMG1, SMG8,
SMS, SNRPD3, SNX27, SOS1, SPAG5, SPRR1B, SPTSSA, SRRD, ST3GAL1, STEAP3, STK11, STMN1, STN1, STRIP1, STX4, STXBP3, SUMO2, SUPT20H, SUPT7L, SUZ12, SVBP, TADA1, TADA2B, TADA3, TAF11,
TAF13, TAF5L, TAF6L, TBC1D28, TCF12, TCF3, TDG, TEDC1, TENT4B, TFAP4, TGFBRAP1, THAP5, THOC6, TIMM50, TLE3, TMEM167A, TMEM216, TMSB10, TMX2, TOR2A, TRIM28, TRIM46, TRNAU1AP, TSEN34, TUBB4B,
TWNK, UAP1, UBA5, UBALD2, UBC, UBE2G2, UBE2S, UBE2V1, UBE4B, UBR5, UFL1, UFM1, UMPS, UNC50, UQCC3, UQCR11, UQCRB, UQCRQ, UROS, USF1, UTP14A, VCF2, VDAC2, VOPP1, VPS16,
VPS26A, VPS29, VPS39, VPS45, VPS52, VPS53, VPS54, VPS9D1, WAPL, WARS2, WASHC5, WDR20, WDR36, WDR48, WDR70, WDR83OS, WDR86, XPO4, XRCC2, YIPF5, YPEL1, YPEL3, YWHAZ, ZBTB2, ZBTB38,
ZC3H10, ZC3H13, ZDHHC11, ZFC3H1, ZMYND8, ZNF143, ZNF217, ZNF281, ZNF592, ZNF638, ZNF98, ZNHIT1, ZRANB2

Gene list: OPM-2
